# PD226526

Organism: Homo sapiens
Source: Probes & Drugs

Targets (11):
- NPC1 (NPC intracellular cholesterol transporter 1): biochemical pActivity 5.5
- PKM (pyruvate kinase M1/2): biochemical pActivity 5.75
- WRN (WRN RecQ like helicase): biochemical pActivity 7.98
- RAB9A (RAB9A, member RAS oncogene family): biochemical pActivity 5.75
- SMN1 (survival of motor neuron 1, telomeric): biochemical pActivity 5.3
- HPGD (15-hydroxyprostaglandin dehydrogenase): biochemical pActivity 4.5
- CYP1A2 (cytochrome P450 family 1 subfamily A member 2): biochemical pActivity 5.9
- CYP2C19 (cytochrome P450 family 2 subfamily C member 19): biochemical pActivity 4.4
- ALDH1A1 (aldehyde dehydrogenase 1 family member A1): biochemical pActivity 4.4
- HSD17B10 (hydroxysteroid 17-beta dehydrogenase 10): biochemical pActivity 4.9
- KDM4E (lysine demethylase 4E): biochemical pActivity 4.95
